Organism: Mus musculus
Source: Gene Ontology annotations
Aspect: biological process
Evidence codes: IDA direct assay; IMP mutant phenotype

Genes annotated directly (2):
- Cdkn2a (cyclin dependent kinase inhibitor 2A): involved in, IDA PMID:20513429
- Pten (phosphatase and tensin homolog): involved in, IMP PMID:18082964

Further genes annotated to more specific terms (3):
Nudt16, Rbm10, Kat2b

GO term: negative regulation of ribosome biogenesis
Any process that decreases the rate, frequency or extent of ribosome biogenesis. Ribosome biogenesis is the cellular process that results in the biosynthesis of constituent macromolecules, assembly, and arrangement of constituent parts of ribosome subunits.
Identifier: GO:0090071
Parent terms: is a negative regulation of cellular process; is a regulation of ribosome biogenesis
Regulates: negatively regulates ribosome biogenesis
Child terms with annotated genes: negative regulation of ribosomal subunit export from nucleus (1); negative regulation of rRNA processing (2)
